muscle cell differentiation
Danio rerio, Gene Ontology annotations

The process in which a relatively unspecialized cell acquires specialized features of a muscle cell.

Identifier: GO:0042692
Parent terms: is a cell differentiation; part of muscle structure development
Child terms with annotated genes: muscle cell fate commitment (5); smooth muscle cell differentiation (11); striated muscle cell differentiation (144); muscle cell development (157)
Aspect: biological process
Evidence codes: IEA electronic annotation; IMP mutant phenotype

Genes annotated directly (5):
- lbx1a (ladybird homeobox 1a): involved in, IEA
- lbx1b (ladybird homeobox 1b): involved in, IMP PMID:19216761; IEA
- lbx2 (ladybird homeobox 2): involved in, IMP PMID:22406073; IEA
- ninj1 (ninjurin 1): involved in, IMP PMID:31091274
- wnt5b (wingless-type MMTV integration site family, member 5b): involved in, IMP PMID:22406073

Further genes annotated to more specific terms (181):
myod1 fhod3b drc4 mybpc2b mef2aa lrrc39 dnajb6b gdf6a qkib mylk3 isl1a dysf mybpha nfixa selenon sil1 akap12b popdc2 mymx cbfb scube2 mef2ca tnnt3a lmod1a tnni2a.4
unc45b dock1 gli1 myom1a scube3 tango2 klf1 mtmr12 actn2b hmcn1 popdc1 qkia tbx5a megf10 vangl2 myom2a fhod3a myh7ba rbfox2 septin15 pgm5 lmod2b myo9ab ache csrp3
smo mylk5 myo18b ryr3 scube1 col6a1 capzb desma klhl41b mef2cb emilin3a opa1 flii ogg1 orai1b disp1 col6a2 ryr1a prox1a myofl myo18aa styxl2 meox1 smpx plecb
kirrel2 inpp5kb neb mylka gmppb lmod3 naca g6pd pomgnt2 pdgfrb fxr1 cavin4a si:dkeyp-69b9.3 foxo1a chrna1 wasla hs3st1l1 mybpc1 smarcd3b lmod2a nphs1 nkx2-5 pgd cryabb nr2f2
cmlc1 myh7 tpm3 si:ch211-117c19.1 fut8a pbx2 ambra1a ihhb klhl41a dok7b mrtfab ccdc78 smyd1a alpk3b foxc1a myom3 myoz1b emilin3b lef1 tln1 tcap shha myom1b mtm1 gne
klhl40a b4gat1 nexn pdgfba adss1 spast tbx1 b4galt7 six9 piezo2a adprhl1 icam3 obscna ambra1b zgc:112052 tcf3a mymk nr2f1a rbfox1l stac3 cyp26a1 jam3b crppa vcp nrap
ppp2r2d ttn.1 shhb srpk3 alpk2 spry4 myocd tmem182a tars2 foxf2b b3galnt2 axin1 dmd dyrk3 mybpc2a myot six1b klhl40b tnnt3b grk3 qki2 myorg fgf8a six1a apc
inpp5ka hand2 ppp2r3a gjd6 pygmb ripor2
